Organism: Mus musculus
Source: miEAA, GO Annotations indirect mature

microRNAs (5):
- mmu-let-7b-5p
- mmu-miR-15a-5p
- mmu-miR-19b-3p
- mmu-miR-340-5p
- mmu-miR-7b-5p

microRNA set: heparan sulfate proteoglycan biosynthetic process, polysaccharide chain biosynthetic process (GO:0015014)
